microRNA set: quaternary ammonium group transport (GO:0015697)
Species: Homo sapiens
Database: miEAA, GO Annotations indirect mature

microRNAs (38):
- hsa-miR-499b-5p
- hsa-miR-4330
- hsa-miR-362-3p
- hsa-miR-23a-5p
- hsa-miR-9-5p
- hsa-miR-148b-3p
- hsa-miR-6879-3p
- hsa-miR-515-5p
- hsa-miR-4275
- hsa-miR-6839-3p
- hsa-miR-6856-3p
- hsa-miR-519e-5p
- hsa-miR-4753-3p
- hsa-miR-8485
- hsa-miR-4639-3p
- hsa-miR-519d-5p
- hsa-miR-5695
- hsa-miR-452-3p
- hsa-miR-466
- hsa-miR-4291
- hsa-miR-4789-3p
- hsa-miR-3941
- hsa-miR-1322
- hsa-miR-4494
- hsa-miR-6768-5p
- hsa-miR-329-3p
- hsa-miR-603
- hsa-miR-3940-5p
- hsa-miR-4672
- hsa-miR-545-3p
- hsa-miR-1272
- hsa-miR-124-3p
- hsa-miR-147a
- hsa-miR-23b-5p
- hsa-miR-4687-5p
- hsa-miR-6755-3p
- hsa-miR-4507
- hsa-miR-130b-5p
